# heme A synthase activity

Organism: Arabidopsis thaliana
Source: Gene Ontology annotations
Aspect: molecular function
Evidence codes: IBA biological aspect of ancestor; IEA electronic annotation; ISS sequence or structural similarity

Catalysis of the reaction: Fe(II)-heme o + 2 acceptor + H2O = Fe(II)-heme a + 2 acceptor-H2. The conversion of heme o to heme a occcurs by two successive hydroxylations of the methyl group at C8 using water as the oxygen source. The first hydroxylation forms heme i, the second hydroxylation results in an unstable dihydroxymethyl group, which spontaneously dehydrates, resulting in the formyl group of heme A.

Genes annotated directly (1):
- COX15 (cytochrome c oxidase 15): enables, IEA; ISS; IBA

Identifier: GO:0120547
Parent terms: is a oxidoreductase activity, acting on CH or CH2 groups
